Organism: Homo sapiens
Source: ChEA3 tissue library, muscle
Content: genes co-expressed with the factor in samples of this tissue

Co-expressed genes (300):
ZBTB10, MAP3K1, DCP2, N4BP2, ARL5B, MBTD1, ZMYM2, CNOT1, MAML3, NSD3, ZNF516, SP1, DICER1, SIN3A, ACVR2B, ZBTB5, BRWD3, CSRNP3, PLEKHA8, CHD7, ASXL3, DUSP16, CTPS2, UBXN7, AFDN,
NIPBL, FAM117B, CTDSPL2, TET1, MLLT10, ARID2, PUM2, DSC2, SETD5, PDS5B, IREB2, PTPRD, PABPC4L, ADNP, PANK3, CCNT2, ZNF292, KDM3B, ZNF711, POU2F1, ZFYVE16, DIP2B, ARHGAP5, TNKS, STOX2,
ZNF704, SEMA6A, LRP6, ARHGAP42, MIB1, ZKSCAN8, DSG2, RNF38, KDM3A, STRBP, QSER1, KIAA1958, PHIP, IGF2BP1, CBL, ZNF12, HIC2, NSD1, SYDE2, ZNF521, PIAS1, RBFOX2, FAM135A, TRIM33, RSF1,
EPB41L5, REST, LEMD3, RUNX1T1, RSBN1, RLF, SINHCAF, KAT6A, SF3B1, VPS54, PKN2, RBM12B, GLI3, LCORL, NOL4L, ETNK1, PJA2, MEX3A, KMT5B, KDM5B, GNA13, EP300, RFX3, ZNF318, SESN3,
GLCCI1, SENP7, IGF1R, PBRM1, ADGRL3, CEP57, CPSF6, WNK3, ZNF644, SIKE1, ZDBF2, NCOA2, TTC28, ZNF254, GALNT8, TOP2B, UNC5C, TCF20, GAB1, BPTF, ETV3, RYBP, RNF217, SETD2, LEF1,
TRIM24, MDFI, TET2, FREM1, HELZ, DDX6, SETDB1, NSUN7, ATF2, ROBO2, ZNF24, ZC3H11A, LMBR1, PPP1R15B, SEC24B, CBX5, CHD8, ABI2, MSH6, PRR14L, SACK1B, BTBD7, AGPAT4, GRIP1, FAM169A,
E2F5, VANGL2, SENP1, ZNF436, NR2C2, MIER3, PUM1, ERBB4, MPDZ, ARID1A, KMT2A, VGLL4, SRSF12, ALMS1, POGZ, WDR33, PTBP2, PBX1, ZNF418, SMARCC1, NF1, ANKRD17, KCTD12, BRAF, ZNF84,
ZNF627, UBXN2B, ZNF678, GAS7, MARK1, KHNYN, ATF7IP, USP42, IGSF3, SON, BACH2, PHF3, DENND5B, TRIM71, TIA1, EMSY, SP3, ZBTB39, STK26, HACE1, TRRAP, PGAP1, GSK3B, G3BP2, FAT3,
KLHL23, KMT2E, CAND1, MARCHF6, SMAD5, ZNF609, APAF1, DCAF16, RAPGEF2, LIG3, MED12L, KDM5A, RIMKLB, ITCH, TMEM170A, ELAPOR2, FNBP1L, MED13L, FGFR2, ZNF134, CDK8, GPBP1, ATAD2B, FAT4, ATXN7L3B,
ARID3B, KCNIP4, AFF4, CTTNBP2, BCL9, RESF1, SPIN4, YOD1, MAML1, LINGO2, ZNF280C, NYNRIN, FBN3, SEMA6D, ZNRF3, KDR, HEATR5B, MAGI3, FZD3, FLRT3, MATR3, TGIF2, DCHS1, STRN, IL17RD,
BMPR2, PIKFYVE, PROM1, GXYLT1, KDM2B, CACHD1, CNTNAP2, CCNT1, TUBB2B, SOX5, PRTG, SMAD4, KIDINS220, NAALAD2, AXIN2, PRRC2C, MTF2, RNF150, MARCHF7, SUDS3, FGD6, LIFR, SALL2, LATS1, NUP153,
TJP1, DENND11, REPS1, HUNK, LRBA, LYN, ARHGAP32, ZNF33B, EPC2, CELF1, LSM11, ZNF638, CHD6, PRDM11, SENP6, CBX2, GUCY1A1, LCOR, MON2, LIN28B, MERTK, WAC, SERINC5, EPB41L3, PPP4R2

Transcription factor: ZBTB34 (zinc finger and BTB domain containing 34)
